TG(22:2(13Z,16Z)/22:4(7Z,10Z,13Z,16Z)/22:5(7Z,10Z,13Z,16Z,19Z))
Homo sapiens, Harmonizome dataset HMDB Metabolites of Enzymes

Link: http://www.hmdb.ca/metabolites/HMDB54558
Set type: metabolite
Association: protein-metabolite associations by manual literature curation
Measurement: association by literature curation

Genes (34):
- APOA1 (apolipoprotein A1)
- APOA4 (apolipoprotein A4)
- APOA5 (apolipoprotein A5)
- APOB (apolipoprotein B)
- APOC3 (apolipoprotein C3)
- APOE (apolipoprotein E)
- CD36 (CD36 molecule (CD36 blood group))
- CEL (carboxyl ester lipase)
- CES1 (carboxylesterase 1)
- CETP (cholesteryl ester transfer protein)
- CPT1A (carnitine palmitoyltransferase 1A)
- CPT1B (carnitine palmitoyltransferase 1B)
- CPT2 (carnitine palmitoyltransferase 2)
- DGAT1 (diacylglycerol O-acyltransferase 1)
- DGAT2 (diacylglycerol O-acyltransferase 2)
- LIPA (lipase A, lysosomal acid type)
- LIPC (lipase C, hepatic type)
- LIPE (lipase E, hormone sensitive type)
- LIPF (lipase F, gastric type)
- LIPG (lipase G, endothelial type)
- LPL (lipoprotein lipase)
- MGLL (monoglyceride lipase)
- MOGAT1 (monoacylglycerol O-acyltransferase 1)
- MOGAT2 (monoacylglycerol O-acyltransferase 2)
- MOGAT3 (monoacylglycerol O-acyltransferase 3)
- MTTP (microsomal triglyceride transfer protein)
- P4HB (prolyl 4-hydroxylase subunit beta)
- PLB1 (phospholipase B1)
- PNLIP (pancreatic lipase)
- PNLIPRP1 (pancreatic lipase related protein 1)
- PNLIPRP2 (pancreatic lipase related protein 2 (gene/pseudogene))
- PNPLA3 (patatin like domain 3, 1-acylglycerol-3-phosphate O-acyltransferase)
- PNPLA4 (patatin like domain 4, phospholipase and triacylglycerol lipase)
- SLC27A1 (solute carrier family 27 member 1)
